TG(20:4(5Z,8Z,11Z,14Z)/18:3(9Z,12Z,15Z)/18:4(6Z,9Z,12Z,15Z))
Homo sapiens, Harmonizome dataset HMDB Metabolites of Enzymes

Link: http://www.hmdb.ca/metabolites/HMDB54270
Set type: metabolite
Association: protein-metabolite associations by manual literature curation
Measurement: association by literature curation

Genes (34):
APOE PNLIPRP1 LIPG PLB1 DGAT1 LIPA APOA1 LPL CPT1A MOGAT3 MOGAT1 CETP APOA5 PNPLA3 APOC3 CPT2 CPT1B LIPF PNLIP APOA4 LIPC SLC27A1 PNPLA4 MOGAT2 P4HB
APOB MTTP CES1 DGAT2 CEL MGLL CD36 LIPE PNLIPRP2
